Pathway: Corticosterone Methyl Oxidase II Deficiency (CMO II)
Species: Rattus norvegicus
Database: SMPDB, Enrichment Map gene sets
Identifier: SMP0000578
Note: members projected from human orthologs

Genes (10):
Hsd11b1, Cyp11b2, Hsd3b1, Hsd11b2, Cyp17a1, Akr1d1, Cyp11a1, Cyp11b3, Cyp21a1, Akr1c1
